Organism: Homo sapiens
Source: GenCC gene-disease validity submissions

Genes (1):
- COQ2 (coenzyme Q2, polyprenyltransferase): moderate (autosomal recessive, Genomics England PanelApp)

Disease: multiple system atrophy
Identifier: MONDO:0007803
